Organism: Homo sapiens
Source: Harmonizome dataset GeneSigDB Published Gene Signatures
Set type: PubMedID
Association: gene-PubMedID associations by PubMedID of publication reporting gene signature
Measurement: association by data aggregation

Genes (50):
- OGG1 (8-oxoguanine DNA glycosylase)
- FOXN4 (forkhead box N4)
- CFAP61 (cilia and flagella associated protein 61)
- PTGIR (prostaglandin I2 receptor)
- LSS (lanosterol synthase)
- MGAT3 (beta-1,4-mannosyl-glycoprotein 4-beta-N-acetylglucosaminyltransferase)
- CNTNAP4 (contactin associated protein family member 4)
- FYTTD1 (forty-two-three domain containing 1)
- PFKM (phosphofructokinase, muscle)
- ABLIM1 (actin binding LIM protein 1)
- DNAH8 (dynein axonemal heavy chain 8)
- FAM241A (family with sequence similarity 241 member A)
- PXDNL (peroxidasin like)
- LRRC32 (leucine rich repeat containing 32)
- DNAI7 (dynein axonemal intermediate chain 7)
- GCC2 (GRIP and coiled-coil domain containing 2)
- GCNT1 (glucosaminyl (N-acetyl) transferase 1)
- PDE8B (phosphodiesterase 8B)
- GRHPR (glyoxylate and hydroxypyruvate reductase)
- SSTR2 (somatostatin receptor 2)
- CDKN2A (cyclin dependent kinase inhibitor 2A)
- SYT17 (synaptotagmin 17)
- DDO (D-aspartate oxidase)
- ARHGAP44 (Rho GTPase activating protein 44)
- CABP7 (calcium binding protein 7)
- FCN2 (ficolin 2)
- GFOD1 (Gfo/Idh/MocA-like oxidoreductase domain containing 1)
- GPR157 (G protein-coupled receptor 157)
- RPA4 (replication protein A4)
- CHD6 (chromodomain helicase DNA binding protein 6)
- TIAM2 (TIAM Rac1 associated GEF 2)
- LMO2 (LIM domain only 2)
- GADD45G (growth arrest and DNA damage inducible gamma)
- STAG3 (STAG3 cohesin complex component)
- PRDX6 (peroxiredoxin 6)
- GPR158 (G protein-coupled receptor 158)
- KDM3A (lysine demethylase 3A)
- PCNT (pericentrin)
- PXK (PX domain containing serine/threonine kinase like)
- S1PR2 (sphingosine-1-phosphate receptor 2)
- STARD13 (StAR related lipid transfer domain containing 13)
- GRAMD1C (GRAM domain containing 1C)
- MKNK2 (MAPK interacting serine/threonine kinase 2)
- SPAG16 (sperm associated antigen 16)
- RASL10A (RAS like family 10 member A)
- VSIG1 (V-set and immunoglobulin domain containing 1)
- SLC1A1 (solute carrier family 1 member 1)
- ASB13 (ankyrin repeat and SOCS box containing 13)
- CR2 (complement C3d receptor 2)
- RAP1GAP (RAP1 GTPase activating protein)

Set: 18537973-SuppTable1b
Study: PMID:18537973
Link: http://genesigdb.org/genesigdb/signaturedetail.jsp?signatureId=18537973-SuppTable1b
